THRA (thyroid hormone receptor alpha)
Homo sapiens, ChEA3 tissue library, cervix

Content: genes co-expressed with the factor in samples of this tissue

Co-expressed genes (300):
SCARA3, MAP4, ABL1, FGFRL1, MAPK3, HNRNPUL2-BSCL2, RTL6, CHD3, GLI2, CABLES1, PPP5C, LRRC15, GLIS1, HNRNPUL1, BASP1, SHISAL1, PTMS, TPM2, FLOT2, CTC-295J13.3, LRP11, UCP3, TEAD2, CD99L2, FOXO4,
SLC25A23, TKT, ATG9A, SDF4, RASA3, FADS2, PEBP1, CXXC5, IGSF10, NUMBL, SSBP3, CYB5R3, FKBP9, B3GNT9, KBTBD4, COL4A3, KLF13, C1orf198, KIF1C, FN3KRP, CRTAP, RP11-350J20.9, NPR1, ZNF428, KRT86,
G6PD, THAP8, MLLT1, IDH3G, ACP2, PHETA2, MYDGF, ANO10, VAT1, DOK4, PARP1, TAB1, VEGFB, KDELR2, GALNT2, FAM133A, ROBO2, LMO1, KCNK1, GABRA3, ENDOG, TULP3, GMPPA, DCLK2, LINGO2,
DISP1, SOX12, HECTD3, ERP29, NHERF1, SAP130, NDUFS6, CDKN2A, DCTN1, SLC38A12, SPINK13, GIPC3, B4GALT2, CCDC102A, CAMK1D, FURIN, ZSWIM5, CERK, PIK3R2, MEF2D, ERI3, RNF220, SLC25A6, UCK2, OGDH,
PXDNL, CTDNEP1, ADAM12, UBFD1, CALR, CRACD, SLC35F3, PLCXD3, IKZF4, CUX1, DRP2, MTSS2, ZNF580, LAMP1, BORCS6, EMP3, RAB3IL1, ASB13, CTU1, KLHDC3, MXD4, GPAT4, NUCB1, COPS7A, ROBO1,
CDR2, XXYLT1, ARHGAP17, SMARCC1, TWF2, MEX3A, TUB, WBP1, EHMT2, ZDHHC3, GLI3, NR2F1, COPS6, LRRC61, EPHX1, TBC1D16, ATN1, SNTA1, VKORC1, MRPL37, CNOT3, LMAN2, USP5, FBXO10, LDLRAD2,
PIP4K2B, TADA3, MAPRE3, IP6K1, HDLBP, LPCAT1, SH3BP5L, MAP7, GOLM1, PGD, CTD-2207O23.12, ITPKA, KIRREL1, CCDC107, CDH2, ANXA6, PLPPR2, GSK3A, TLE5, CDR2L, TSSK3, CLPTM1, ZBTB22, FKBP8, S100A3,
PHC1P1, ALAD, NACAD, RP4-816N1.8, IPO13, STXBP1, CTD-2138O14.1, EIF2AK1, PLD3, RETREG2, TFAP2E, BIN1, CAPNS1, FOXO6, RING1, NME2, SAC3D1, SNRNP70, NMT1, TAF6, UBL7, MAPKAPK2, RBPMS2, SIX2, SP8,
SSRP1, NCSTN, BCL9, BAZ1B, TNPO3, NT5DC2, TMEM9, UBXN6, CDIPT, RNF187, GIP, ENOX1, PEG10, LDB1, ERG, SEC13, RHBDL3, INAFM1, RPL8, PARVA, WBP2, HCN2, PDE1C, RP1-179P9.3, STBD1,
NELFB, SREBF2, FAM234A, PFN1, TUFM, AC068134.10, FKBP2, SHBG, AGPAT1, AC006011.4, DAP, GORASP2, SNX12, RPA1, TMEM240, FADS1, KLHL13, WNK1, PRDX2, CLDN2, TRIR, NACC2, GTPBP6, PLOD1, PDX1,
RP11-427P5.3, WHRN, ARHGAP35, CDKN2C, ZBED3, DAB1, TMEM160, SV2A, FAM171A2, IQCE, POU3F2, CDKN1B, BST2, CMTM1, HEXIM1, UNC45A, CUTA, EEF2, CTNNA1, ONECUT2, PDK2, RAP1GAP, ACLY, ECHS1, AMIGO3,
GABRQ, ARMCX2, ZNF865, ZNF358, WDR82, SH3BP5, PRPF19, PODXL, TPGS2, TSR3, KCNE5, CAVIN3, PRUNE2, RHBDD2, LMO4, SHISA4, TSKU, LAS1L, GNL1, FDPS, AC069368.3, MAGED2, NOC2L, RTF1, NSDHL
